Organism: Homo sapiens
Source: ChEA3 tissue library, muscle
Content: genes co-expressed with the factor in samples of this tissue

Co-expressed genes (300):
PCBD2, MYPN, PDE4DIP, RASGRP3, USP13, PLCL2, MTMR3, KALRN, TXLNB, KLHL31, FBXO40, ANO5, SVIL, SMARCA2, MYOM2, DAPK2, ADCY2, CMYA5, PPP2R3A, NEU3, LMOD2, ATP1A2, NRAP, VWA8, FHIP1A,
MTUS1, CACNA1S, KIF1B, PRKAA2, AMY2B, PPP1R3A, PATJ, USP24, NR3C2, ZBTB44, ESR1, CLASP2, ZC3H6, B3GALNT2, ZYG11B, SAR1B, CH17-472G23.4, SFMBT1, DTNA, FSD2, CIPC, AC013461.1, RNF144B, MYOT, F8,
UBR3, SLCO5A1, FOXN3, KLHL33, PLA2G4C, LRRC2, CEP85, TRDN, MYBPC1, NEB, CPEB3, PPARA, TACC2, OTUD7B, ATP8A1, TMCC1, LIMCH1, FILIP1L, DENND2C, THRB, HOMER2, SPPL2A, BICRAL, USP25, KIAA0408,
KPNA4, ABCB4, ASB11, NDUFS1, FGGY, CLASP1, PER2, ZFP3, ANKRD39, FEM1A, C1orf21, SHE, C10orf71, TBX15, SLC36A2, SOX6, PRKCQ, RMND5A, RALGAPA2, MTMR10, MIA2, FAM185A, CEP68, RNF115, CLIP1,
BKGD, PDLIM3, ABCC9, KIF13A, SMYD4, ASB18, GPHN, LMOD3, TBC1D4, PPM1A, HERC1, CASQ1, LRRC30, AFF1, KLHL24, KBTBD12, VPS13D, SETBP1, INSR, ENAM, GTF2IRD2, PER3, SATB1, GHR, TNRC6C,
SLC7A2, USF3, SSH2, PCMTD1, PTPRB, PPARGC1B, SLC20A2, DDI2, EZH1, ATG14, PAIP2B, NUDT3, CLCN4, UBR2, SLC47A1, RYR1, DTWD2, MLYCD, AMPD1, ASB14, CECR2, ART3, CAND2, HECTD1, MAP4,
PYGO1, ZXDC, DCAF8, PTPN3, KIAA1217, MBNL1, PFKM, RILPL1, ZNF41, LONRF2, FHL1, SOS2, RRAGD, AOPEP, HLF, PDE7A, TBC1D8, ADRB2, FYCO1, SLC16A10, BCL2, DMD, SESN1, EGF, RAB21,
PYGM, RPS6KA3, ETFBKMT, NR1D2, RPP14, UNC13B, ACAP1, GCFC2, CRY2, CLTCL1, C2orf68, STYXL2, TPM3, GANC, TRMT2B, SCN4A, EXOC6, COQ8A, TRIM72, FBXW7, ASB8, LARGE1, DGLUCY, MYO18B, STAT5B,
RCOR3, STAG3L3, CLK4, MAVS, BOLL, EPM2A, USP15, GPD1L, STAG3L5P, AKAP6, PKIA, EYA4, ECHDC2, TAPT1, TDRD3, ZNF774, PTPN4, TTN, DMAC2L, TPD52L1, MRRF, ABCA5, SLC49A4, CDKAL1, CAMK2G,
SLC25A45, KANSL3, ACSS2, ANKRD40, PGPEP1, MYOM3, COL4A3, ANK2, CACNA2D3, TNKS2, RPS6KL1, ACSS1, PHTF2, TENT5C, NRDE2, DET1, ZFYVE26, VSIG10, PPP3CC, USHBP1, PALMD, PCM1, ZCCHC2, CLCN1, KAT2B,
CLIC5, EEF2K, HSPBAP1, TIMM23B, SIRT5, MLIP, SRL, ZNF366, DIS3L, WI2-1896O14.1, EPHB1, MPP7, PPIP5K1, ACOX1, PIAS2, PLCL1, RPL3L, MRPS30, ALDH6A1, APOBEC2, MYOZ1, REV1, N4BP2L2, ASB4, CUL4A,
NRG4, CASTOR3P, CA3, FXR1, NXPE3, ZBTB16, RP11-568K15.1, STAG3L2, NUDT19, MYOM1, VWF, ABHD1, PFKFB1, RP11-766F14.2, UBAP1L, MYO18A, DEPTOR, ZNF438, N4BP2L1, DRC8, OBSCN, ZXDA, SYNE2, HMCN2, TRAK1

Transcription factor: GTF2IRD2B (GTF2I repeat domain containing 2B)
